Organism: Homo sapiens
Source: ChEA3 tissue library, lymphatic
Content: genes co-expressed with the factor in samples of this tissue

Co-expressed genes (300):
KRT19, DDR1, JPH1, UPK2, PLS1, S100A14, FAM3B, MYO5B, FAT2, SIX1, BCL2L1, SERPINB5, HS6ST3, KLHDC7B, TRIM29, FOXN1, FGFR2, GJB5, IGFL1P1, PLEK2, PAX1, SMIM22, BPIFA1, SPINT1, GRB7,
COL11A2, SCEL, DMRT2, KRT12, PRSS22, ABCA12, GRHL3, SCGB1A1, PGLYRP4, DEFA6, GJB3, SERPINB4, SERPINB3, FOXR1, ERBB2, ELF3, CEACAM6, KRT4, CEACAM5, CEACAM7, LYPD2, RAB25, PNMA8A, LYZL1, ST8SIA2,
PLA2G3, PI3, CPAMD8, MUC4, AQP5, ARHGAP32, SLPI, CAPN13, TSPAN1, PLEKHS1, FAM163A, BASP1P1, FTH1P5, ATP7B, CIMIP1, A2ML1, PTPRU, HDAC1P1, WFDC2, IRS4, KLF5, VGLL1, SLC44A4, CTAGE3P, PGAP3,
GPRC5A, PRSS16, FOXO6, LCN2, HDAC1P2, HOXB9, CCL25, NHS, RP11-191A15.1, PPP1R1B, S100A2, TMPRSS4, MUC20, KRT19P1, PROM1, CXCL17, MNS1, GCNT3, ABCD3, PSMB11, MIEN1, TBATA, NUS1P2, CMYA5, TOX3,
SLC6A14, RP3-389A20.5, APOL1, SH3RF2, DLX3, ACKR2, NECTIN1, EPCAM, CPA6, VTCN1, LAMB3, PDZK1IP1, HES3, GMNC, RAG1, CYP2S1, AC006262.11, CNTNAP2, KRT23, COL6A6, ASCL1, MUC16, LYPD3, NAT14, PRR15,
SLC46A2, PRKCG, COL17A1, FERMT1, SLITRK6, ADGRF1, PIGR, AOC1, DNM1P34, GJB6, SLC5A8, AC098592.7, SMARCA4, PCDHA11, AC104389.2, STOX1, RP11-424M22.1, ATP10B, CAPSL, CTD-2571E19.3, SACK1B, GGT6, SIX2, STK35, AGR3,
PROM2, NECTIN4, CALN1, RIPK4, CTB-95D12.1, SOWAHA, CD1B, PCDHB8, CDH3, CD1E, KRT5, SH2D4A, PGCKA1, UPK1B, KRT80, EPS8L1, CYP26B1, SLC52A3, HM13, ERMP1, B3GNT3, GCNT1P3, RAB42, RSPO4, NCCRP1,
ST6GALNAC1, HIC2, INAVA, CD2AP, PCDHAC2, NEBL, PCDHAC1, SERPINB11, CLIC6, PAK6, PTP4A2, CLDN10, LRP2, RP11-1275J23.3, HS3ST6, RP1-37N7.5, ZBED2, SMPD3, SIX4, DTX4, MUC1, PIK3R3, RP11-312A15.1, ALDH3B2, KRT31,
ABCA13, PCDHGC4, FUT3, RAPGEFL1, OR10AC1, SLIT1, EPX, AC021876.4, SLC11A2, RP11-507K12.1, CRHR1, MTA3, DAPK1, IGFBP3, CD24, RAG2, EPN3, AGTR2, EPHB3, SLC17A8, LIN28B, EMILIN3, SALL4P7, GRAP2, WNT7B,
RP11-48O20.5, MAPK4, GABRA1, ELF5, PABPC4L, ELOVL4, TMEM97, NTF4, PAFAH2, RP11-306K13.1, FATE1, CIB2, RP11-384L8.2, CLEC2L, RP11-757F18.3, UPK3B, IGSF3, GPR20, IRS1, FGFBP1, EVPL, OLFM3, DUOXA1, C11orf16, STARD3,
NKAIN4, KCTD14, YBX1P7, ECT2, NLRP2, SSTR3, REM1, HS6ST2, ATP2C1, SOX4, CCR9, KRT8P41, RCC2P6, ADAM10, RHBDL2, FXYD3, PBRM1, TP63, TFAP2C, CBLC, CDH12, TUBB, PSCA, ST14, SEMA4B,
PKP1, TOP2A, NHSL3, CBX2, CDC50B, DMKN, GAL3ST4, HOXA13, UHRF1, MSLN, KRT8P9, TNFRSF21, TFRC, CLDN6, SULT2B1, EPHB6, GNAS, AMMECR1LP1, LRATD1, NET1, TMPRSS13, CDH1, SCNN1G, CAPN11, AMOT

Transcription factor: ZNF750 (zinc finger protein 750)
